# protein targeting to membrane

Organism: Danio rerio
Source: Gene Ontology annotations
Aspect: biological process
Evidence codes: IBA biological aspect of ancestor; IEA electronic annotation

The process of directing proteins towards a membrane, usually using signals contained within the protein.

Genes annotated directly (1):
- exoc4 (exocyst complex component 4): involved in, IEA

Genes annotated directly: involved in, IBA (21):
- zdhhc2 (zDHHC palmitoyltransferase 2)
- nacad (NAC alpha domain containing)
- naca (nascent polypeptide associated complex subunit alpha)
- zdhhc3a (zDHHC palmitoyltransferase 3a)
- zdhhc11 (zDHHC palmitoyltransferase 11)
- ankrd13c (ankyrin repeat domain 13C)
- zdhhc1 (zDHHC palmitoyltransferase 1)
- golga7bb (golgin A7 family, member Bb)
- zdhhc12a (zDHHC palmitoyltransferase 12a)
- zdhhc21 (zDHHC palmitoyltransferase 21)
- zdhhc24 (zDHHC palmitoyltransferase 24)
- zdhhc18b (zDHHC palmitoyltransferase 18b)
- zdhhc18a (zDHHC palmitoyltransferase 18a)
- zdhhc20a (zDHHC palmitoyltransferase 20a)
- zdhhc6 (zDHHC palmitoyltransferase 6)
- zdhhc9 (zDHHC palmitoyltransferase 9)
- vps37ba (VPS37B subunit of ESCRT-I a)
- vps37d (VPS37D subunit of ESCRT-I)
- zdhhc12b (zDHHC palmitoyltransferase 12b)
- zdhhc23b (zDHHC palmitoyltransferase 23b)
- zdhhc7 (zDHHC palmitoyltransferase 7)

Further genes annotated to more specific terms (9):
srpra, tram1, sec61a1b, sgtb, get3, sec61g, ubl4a, srp54, srp72

Identifier: GO:0006612
Synonyms: protein membrane targeting; protein-membrane targeting
Parent terms: is a protein targeting; is a establishment of protein localization to membrane
Child terms with annotated genes: cotranslational protein targeting to membrane (5); post-translational protein targeting to endoplasmic reticulum membrane (5)
